Escherichia coli HS: curated Gene Ontology annotations
Source: UniProt-GOA
Evidence codes: EXP inferred from experiment; ISS sequence or structural similarity

cytoplasm (cellular component, GO:0005737)
- frmR (Transcriptional repressor FrmR): located in, ISS
- frmA (S-(hydroxymethyl)glutathione dehydrogenase): located in, ISS

plasma membrane (cellular component, GO:0005886)
- leuE (Leucine efflux protein): located in, ISS
- eamB (Cysteine/O-acetylserine efflux protein): located in, ISS
- lsrA (Autoinducer 2 import ATP-binding protein LsrA): located in, ISS

glycerol metabolic process (biological process, GO:0006071)
- glpK (Glycerol kinase): involved in, ISS

S-(hydroxymethyl)glutathione dehydrogenase (NAD+) activity (molecular function, GO:0106322)
- frmA: enables, ISS

S-(hydroxymethyl)glutathione dehydrogenase (NADP+) activity (molecular function, GO:0106321)
- frmA: enables, ISS

S-nitrosoglutathione reductase (NADH) activity (molecular function, GO:0080007)
- frmA: enables, ISS

alcohol dehydrogenase (NAD+) activity (molecular function, GO:0004022)
- frmA: enables, ISS

alpha,alpha-trehalose-phosphate synthase (UDP-forming) activity (molecular function, GO:0003825)
- otsA (Trehalose-6-phosphate synthase): enables, ISS

glycerol kinase activity (molecular function, GO:0004370)
- glpK: enables, ISS

magnesium ion binding (molecular function, GO:0000287)
- cof (HMP-PP phosphatase): enables, ISS

phosphatase activity (molecular function, GO:0016791)
- cof: enables, ISS

protein homodimerization activity (molecular function, GO:0042803)
- hemF (Oxygen-dependent coproporphyrinogen-III oxidase): enables, ISS

site-specific DNA-methyltransferase (adenine-specific) activity (molecular function, GO:0009007)
- pglX (Adenine-specific methyltransferase BrxX): enables, EXP PMID:30418590
